GOMF_PHOSPHOLIPASE_INHIBITOR_ACTIVITY
Homo sapiens, MSigDB 2026.2.Hs, GO molecular function

phospholipase inhibitor activity

Exact source: GO:0004859

Members (13):
ANGPTL3, ANXA1, ANXA2, ANXA2P2, ANXA3, ANXA4, ANXA5, ANXA8, APOC1, PDC, PINLYP, PLA2R1, SNCB
